GO term: glucose-1,6-bisphosphate synthase activity
Species: Macaca mulatta
Database: Gene Ontology annotations
Description: Catalysis of the reaction: 3-phospho-D-glyceroyl phosphate + alpha-D-glucose 1-phosphate = 3-phospho-D-glycerate + alpha-D-glucose 1,6-bisphosphate + H+.
Identifier: GO:0047933
Parent terms: is a kinase activity; is a phosphotransferase activity, alcohol group as acceptor
Aspect: molecular function
Evidence codes: IBA biological aspect of ancestor; IEA electronic annotation

Genes annotated directly (1):
- PGM2L1 (phosphoglucomutase 2 like 1): enables, IEA; IBA
